# iron ion transmembrane transport

Organism: Bos taurus
Source: Gene Ontology annotations
Aspect: biological process
Evidence codes: IBA biological aspect of ancestor; IEA electronic annotation; ISS sequence or structural similarity

A process in which an iron ion is transported from one side of a membrane to the other by means of some agent such as a transporter or pore.

Genes annotated directly (5):
- SLC11A2 (solute carrier family 11 member 2): involved in, IBA
- SLC39A14 (solute carrier family 39 member 14): involved in, ISS
- SCARA5 (scavenger receptor class A member 5): involved in, IEA; ISS
- SLC11A1 (solute carrier family 11 member 1): involved in, IEA; IBA
- LOC112441543 (natural resistance-associated macrophage protein 2-like): involved in, IBA

Genes annotated directly: involved in, IEA (4):
- ABCB7 (ATP binding cassette subfamily B member 7)
- MCOLN1 (mucolipin TRP cation channel 1)
- MCOLN2 (mucolipin TRP cation channel 2)
- SLC40A1 (solute carrier family 40 member 1)

Further genes annotated to more specific terms (6):
ABCB6, ABCC5, E1B7M3, LOC523756, SLC25A28, SLC39A8

Identifier: GO:0034755
Synonyms: iron ion membrane transport; transmembrane iron transport
Parent terms: is a iron ion transport; is a monoatomic cation transmembrane transport
Child terms with annotated genes: heme transmembrane transport (2); iron import into the mitochondrion (3); iron ion import across plasma membrane (1); iron-sulfur cluster transmembrane transport (1)
